microRNA set: RP11-115C21.2
Species: Homo sapiens
Database: miEAA, NPInter mature

microRNAs (2):
- hsa-miR-494-3p
- hsa-miR-106a-3p
